Organism: Mus musculus
Source: miEAA, GO Annotations indirect mature

microRNAs (45):
mmu-miR-466b-3p, mmu-miR-181a-5p, mmu-miR-25-3p, mmu-miR-183-5p, mmu-miR-132-3p, mmu-miR-324-3p, mmu-miR-340-5p, mmu-miR-32-5p, mmu-miR-301b-3p, mmu-miR-24-3p, mmu-miR-149-5p, mmu-miR-466m-3p, mmu-miR-363-3p, mmu-miR-26a-5p, mmu-miR-367-3p, mmu-miR-466c-3p, mmu-miR-204-5p, mmu-miR-466f-3p, mmu-miR-92a-3p, mmu-miR-7b-5p, mmu-miR-297a-5p, mmu-miR-1192, mmu-miR-19b-3p, mmu-miR-1b-5p, mmu-miR-124-5p,
mmu-miR-343, mmu-miR-9-5p, mmu-miR-425-5p, mmu-miR-466p-3p, mmu-miR-34b-5p, mmu-miR-92b-3p, mmu-let-7b-5p, mmu-miR-223-3p, mmu-miR-1897-5p, mmu-miR-3473c, mmu-miR-3971, mmu-miR-690, mmu-miR-362-5p, mmu-miR-17-5p, mmu-miR-15a-5p, mmu-miR-495-3p, mmu-miR-466q, mmu-miR-466o-3p, mmu-miR-758-3p, mmu-miR-124-3p

microRNA set: central nervous system neuron development (GO:0021954)
